# double-strand break repair via alternative nonhomologous end joining

Organism: Candida albicans SC5314
Source: Gene Ontology annotations
Aspect: biological process
Evidence codes: IBA biological aspect of ancestor

An instance of double-strand break repair via nonhomologous end joining that is independent of factors important for V(D)J recombination (as opposed to classical nonhomologous end joining). It often results in a deletion with microhomology (i.e. 5-25bp homology) at the repair junction. Among different subclasses of nonhomologous end joining (NHEJ), alternative NHEJ appears to play a significant role in the etiology of mutations that arise during cancer development and treatment.

Genes annotated directly (1):
- CAALFM_C103270WA (putative peptide hydrolase): involved in, IBA

Identifier: GO:0097681
Synonyms: double-strand break repair via microhomology-mediated end joining
Parent terms: is a double-strand break repair via nonhomologous end joining
